Organism: Caenorhabditis elegans
Source: Alliance of Genome Resources disease annotations
Evidence codes: IEA electronic annotation

Associated genes (31):
- atp-1 (ATP synthase subunit alpha, mitochondrial): marker via orthology, IEA based on ATP5F1A (Hsa)
- cdk-5 (Cyclin-dependent-like kinase 5): marker via orthology, IEA based on Cdk5 (Rno)
- daf-2 (Insulin-like receptor subunit beta;Protein kinase domain-containing protein;receptor protein-tyrosine kinase): implicated via orthology, IEA based on IGF1R (Hsa)
- egl-15 (Myoblast growth factor receptor egl-15;receptor protein-tyrosine kinase): marker via orthology, IEA based on Fgfr1 (Rno)
- gclm-1 (GCS light chain): implicated via orthology, IEA based on GCLM (Hsa)
- gpx-3 (Glutathione peroxidase 3): marker via orthology, IEA based on Gpx1 (Rno)
- gpx-4 (Glutathione peroxidase): marker via orthology, IEA based on Gpx1 (Rno)
- gpx-5 (Glutathione peroxidase): marker via orthology, IEA based on Gpx1 (Rno)
- gsk-3 (Glycogen synthase kinase-3): implicated via orthology, IEA based on Gsk3b (Rno)
- hsp-1 (Heat shock protein hsp-1): implicated via orthology, IEA based on HSPA1A (Hsa)
- ife-1 (Eukaryotic translation initiation factor 4E-1;eIF-4F 25 kDa subunit): marker via orthology, IEA based on Eif4e (Rno)
- ife-2 (Eukaryotic translation initiation factor 4E-2): marker via orthology, IEA based on Eif4e (Rno)
- ife-3 (Eukaryotic translation initiation factor 4E-3): marker via orthology, IEA based on Eif4e (Rno)
- ife-5 (Eukaryotic translation initiation factor 4E-5): marker via orthology, IEA based on Eif4e (Rno)
- let-363 (Target of rapamycin homolog): marker via orthology, IEA based on Mtor (Rno)
- mec-6 (Mechanosensory abnormality protein 6): implicated via orthology, IEA based on PON2 (Hsa)
- mks-5 (Protein fantom): implicated via orthology, IEA based on RPGRIP1L (Hsa)
- mpk-1 (Mitogen-activated protein kinase mpk-1): marker via orthology, IEA based on Mapk1 (Rno)
- nmr-1 (LITAF domain-containing protein): marker via orthology, IEA based on GRIN1 (Hsa)
- nmr-2 (Ionotropic glutamate receptor C-terminal domain-containing protein;PBPe domain-containing protein): marker via orthology, IEA based on GRIN2A (Hsa); IEA based on GRIN2B (Hsa)
- poml-1 (PON (paraoxonase) and MEC-6 Like): implicated via orthology, IEA based on PON2 (Hsa)
- poml-2 (Arylesterase): implicated via orthology, IEA based on PON2 (Hsa)
- poml-3 (SMP-30/Gluconolactonase/LRE-like region domain-containing protein): implicated via orthology, IEA based on PON2 (Hsa)
- poml-4 (Arylesterase): implicated via orthology, IEA based on PON2 (Hsa)
- ptl-1 (Microtubule-associated protein): implicated via orthology, IEA based on Mapt (Rno)
- rps-6 (Small ribosomal subunit protein eS6): marker via orthology, IEA based on Rps6 (Rno)
- sbp-1 (Processed sterol regulatory element binding protein sbp-1): implicated via orthology, IEA based on SREBF2 (Hsa)
- ver-1 (Protein ver-1): marker via orthology, IEA based on Flt1 (Rno)
- ver-3 (Tyrosine-protein kinase receptor ver-3): marker via orthology, IEA based on Flt1 (Rno)
- ver-4 (Tyrosine-protein kinase receptor ver-4): marker via orthology, IEA based on Flt1 (Rno)
- zmp-5 (Peptidase metallopeptidase domain-containing protein): marker via orthology, IEA based on Mmp2 (Rno)

Further genes annotated to more specific terms (2):
glp-1, lin-12

Disease: vascular dementia
A dementia that involves impairments in cognitive function caused by problems in blood vessels that feed the brain.
Identifier: DOID:8725
Synonyms: acute onset vascular dementia; Arteriosclerotic Dementia; arteriosclerotic dementias; Binswanger's Disease; Binswanger's Encephalopathy; Binswanger Disease
Parent terms: is a dementia; is a intracranial arteriosclerosis; is a cerebrovascular disease; is a Leukoencephalopathies
Child terms with annotated genes: CADASIL (2)
